PD086300
Homo sapiens, Probes & Drugs

Targets (8):
- PDE11A (phosphodiesterase 11A): cellular pActivity 8.75
- PDE5A (phosphodiesterase 5A): biochemical pActivity 9.12
- PDE6A (phosphodiesterase 6A): biochemical pActivity 6.6
- PDE6B (phosphodiesterase 6B): biochemical pActivity 6.6
- PDE6C (phosphodiesterase 6C): biochemical pActivity 6.6
- PDE6D (phosphodiesterase 6D): biochemical pActivity 6.6
- PDE6G (phosphodiesterase 6G): biochemical pActivity 6.6
- PDE6H (phosphodiesterase 6H): biochemical pActivity 6.6
